Organism: Homo sapiens
Source: TFLink, small- and large-scale evidence

Targets (8):
- RNF41 (ring finger protein 41)
- OCA2 (OCA2 melanosomal transmembrane protein)
- DGKA (diacylglycerol kinase alpha)
- FCMR (Fc mu receptor)
- SLC6A13 (solute carrier family 6 member 13)
- IQGAP3 (IQ motif containing GTPase activating protein 3)
- ZDHHC14 (zDHHC palmitoyltransferase 14)
- TRIM41 (tripartite motif containing 41)

Transcription factor: MNX1 (motor neuron and pancreas homeobox 1)
